regulation of myofibroblast differentiation
Rattus norvegicus, Gene Ontology annotations

Any process that modulates the frequency, rate or extent of myofibroblast differentiation.

Identifier: GO:1904760
Synonyms: regulation of myofibroblast cell differentiation
Parent terms: is a regulation of cell differentiation
Regulates: regulates myofibroblast differentiation
Child terms with annotated genes: negative regulation of myofibroblast differentiation (9); positive regulation of myofibroblast differentiation (4)
Aspect: biological process
Evidence codes: ISO sequence orthology

Genes annotated directly (1):
- Fosl2 (FOS like 2, AP-1 transcription factor subunit): acts upstream of or within, ISO

Further genes annotated to more specific terms (13):
- Mir21 (microRNA 21)
- Mir223 (microRNA 223)
- Mir27b (microRNA 27b)
- Mir433 (microRNA 433)
- Mir9-1 (microRNA 9-1)
- Mir9-2 (microRNA 9-2)
- Mir9-3 (microRNA 9-3)
- Mir98 (microRNA 98)
- Parp1 (poly (ADP-ribose) polymerase 1)
- Pdcd4 (programmed cell death 4)
- Rb1 (RB transcriptional corepressor 1)
- Tp53inp1 (tumor protein p53 inducible nuclear protein 1)
- Tsku (tsukushi, small leucine rich proteoglycan)
